# Zfp398

Organism: Mus musculus
Source: miEAA, miRTarBase mature

microRNAs (2):
mmu-miR-5135, mmu-miR-339-5p
